primary miRNA processing (GO:0031053)
Mus musculus, miEAA, GO Annotations indirect mature

microRNAs (13):
- mmu-miR-124-3p
- mmu-miR-125b-2-3p
- mmu-miR-136-5p
- mmu-miR-149-5p
- mmu-miR-15a-5p
- mmu-miR-190a-5p
- mmu-miR-223-3p
- mmu-miR-224-5p
- mmu-miR-3065-5p
- mmu-miR-3473d
- mmu-miR-362-5p
- mmu-miR-669d-5p
- mmu-miR-674-5p
